Disease: kidney cancer
Species: Xenopus tropicalis
Database: Alliance of Genome Resources disease annotations
Description: A urinary system cancer that is located in the kidney.
Identifier: DOID:263
Synonyms: cancer of kidney; cancer of the kidney; kidney cancers; malignant neoplasm of kidney except pelvis; malignant tumour of kidney; renal cancer
Parent terms: is a urinary system cancer; is a Kidney Neoplasms
Child terms with annotated genes: nephroblastoma (53); childhood kidney cancer (3); renal carcinoma (256)
Evidence codes: IEA electronic annotation

Associated genes (13):
- fgf9 (fibroblast growth factor 9): implicated via orthology, IEA based on FGF9 (Hsa)
- hras (HRas proto-oncogene, GTPase): implicated via orthology, IEA based on Ras85D (Dme)
- kras (KRAS proto-oncogene, GTPase): implicated via orthology, IEA based on Ras85D (Dme)
- krasl (KRAS proto-oncogene, GTPase like): implicated via orthology, IEA based on Ras85D (Dme)
- lats1 (large tumor suppressor kinase 1): implicated via orthology, IEA based on wts (Dme)
- lats2 (large tumor suppressor kinase 2): implicated via orthology, IEA based on wts (Dme)
- llgl1 (LLGL1, scribble cell polarity complex component): implicated via orthology, IEA based on l(2)gl (Dme)
- llgl2 (LLGL2, scribble cell polarity complex component): implicated via orthology, IEA based on l(2)gl (Dme)
- nras (neuroblastoma RAS viral (v-ras) oncogene homolog): implicated via orthology, IEA based on Ras85D (Dme)
- pole (polymerase (DNA directed), epsilon, catalytic subunit): implicated via orthology, IEA based on POL2 (Sce)
- ppargc1a (PPARG coactivator 1 alpha): marker via orthology, IEA based on PPARGC1A (Hsa)
- sav1 (salvador family WW domain containing protein 1): implicated via orthology, IEA based on sav (Dme)
- scrib (scribbled planar cell polarity protein): implicated via orthology, IEA based on scrib (Dme)

Further genes annotated to more specific terms (280):
abcg2, ackr3, adgrb1, agtr1, agtr2, akt1, alb, amacr, angpt1, anxa1, anxa1.3, anxa2, apc, apcs.2, apcs.3, arnt, atp5mc2, atp5pb, atp5po, aurka, bad, bak1, bax, bcl2, bcl2l1,
birc2, birc5, bmi1, bmp4, bmp6, bmp7, brca2, bsg, btg2, c4a, ca9, cad, casp3.2, cav1, ccnb1, ccnb1.2, ccnd1, ccnd2, ccne1, cd44, cdc14b, cdh1, cdh3, cdk2, cdk4,
cdk9, cdkn1b, cdkn2b, comt, comt.2, crp.1, crp.2, csf1r, ctla4, ctnna1, ctnnb1, cxcl12, cxcr2, cxcr4, cyp1a1, ddr1, dicer1, dis3l2, dll4, egfr, egln1, egln2, egln3, eng, ep300,
epas1, erbb2, erbb4, ezh2, f2, fas, fgf2, fgfr1, fhit, flcn, fn1, fosl1, fosl2, frs2, fto, fzd7, gata1, gata2, ghrh, gpc3, gsr, gstm1, gstt1, hif1a, hnf1a,
hnf1b, igf1r, igf2r, il4r, inmt, insr, iscu, jun, junb, jund, jup, kank1, kat8, kcnh1, kdm4c, kdm6a, kdm6b, kdrl, kit, lep, letmd1, lin28a, lnpep, LOC100135405, LOC100485189,
LOC100485347, LOC100485680, LOC100485824, LOC100485981, LOC100487533, LOC100488536, LOC100489735, LOC100490385, LOC100491049, LOC100491214, LOC100491215, LOC100491286, LOC100491384, LOC100491547, LOC100491548, LOC100491890, LOC100492062, LOC100492223, LOC100492889, LOC100493051, LOC100494927, LOC100496615, LOC100496871, LOC100497161, LOC100497323,
LOC100497639, LOC100497944, LOC101730710, LOC101731924, LOC101732468, LOC101733847, LOC101735031, LOC105948365, LOC108645503, LOC108645664, LOC116412074, manf, map2k1, map3k8, mapk1, mcph1, met, mett, mgp, mhc2-dab, mlh1, mmp1, mmp2, mmp9.2, mok,
msh2, mthfr, mtor, muc1, myc, nf2, nme2, nnmt, nr3c1, nrp1, ogg1, pak1, pak4, pak6, pax2, pax6, pbrm1, pcna, pdcd1, pdgfb, pdgfra, pdgfrb, pdpn, pfas, pik3r1,
pld2, pmepa1, pnmt.2, pnmtl, pou6f2, ppat, prcc, pten, ptgs1, ptgs2, rassf1, rb1, rela, rest, rnf139, sall1, serpinf1, setd2, sfrp1, six1, six2, skp2, slc2a1, slc49a4, smad2,
smad4, smarcb1, smarcc1, sparc, srsf1, srsf2, srsf4, srsf5, srsf6, srsf7, st14, stat1, stat3, stat3.2, suz12, tek, tert, tf, tfe3, tgfb1, thra, thrb, timd4, timp1, timp2,
timp3, timp4, tlr9, tnf, tnfrsf10b, tnfrsf1a, top2a, tp53, tp73, trim28, tsc2, txnip, tymp, vegfa, vegfb, vhl, vwf, wif1, wnt11, wt1, XB5771954, XB5802829, XB5814630, XB5821669, XB5846576,
XB5846730, XB5873751, XB5945007, xiap, xrcc1
